KCNK5
Homo sapiens, Harmonizome dataset Pathway Commons Protein-Protein Interactions

potassium channel, two pore domain subfamily K, member 5. This gene encodes one of the members of the superfamily of potassium channel proteins containing two pore-forming P domains. The message for this gene is mainly expressed in the cortical distal tubules and collecting ducts of the kidney. The protein is highly sensitive to external pH and this, in combination with its expression pattern, suggests it may play an important role in renal potassium transport. [provided by RefSeq, Jul 2008] (NCBI Entrez Gene Database, 8645)

Link: http://www.ncbi.nlm.nih.gov/gene/8645
Set type: interacting protein
Association: protein-protein associations from low-throughput or high-throughput protein-protein interaction data
Measurement: association by data aggregation

Genes (3):
APP, FRAT1, UBC
